Organism: Canis lupus familiaris
Source: Gene Ontology annotations
Aspect: cellular component
Evidence codes: IBA biological aspect of ancestor; IEA electronic annotation; ISS sequence or structural similarity

Genes annotated directly (1):
- CCND1 (cyclin D1): part of, IBA; ISS

Genes annotated directly: part of, IEA (16):
A0A8I3N1C2, CCNA2, CCNE1, CCNH, CCNL1, CCNL2, CCNQ, CCNY, CDK12, CDK13, CDK4, CDK5R1, CDK7, CNPPD1, MNAT1, PCNA

Genes annotated directly: part of, IBA (17):
- CCNO (cyclin O)
- CCNG1 (cyclin G1)
- A0A8I3NZG6
- CDK9 (cyclin dependent kinase 9)
- CCNB3 (cyclin B3)
- CCNG2 (cyclin G2)
- LOC119867150 (cyclin-J-like protein)
- CKS2 (CDC28 protein kinase regulatory subunit 2)
- CDK17 (cyclin dependent kinase 17)
- CDK15 (cyclin dependent kinase 15)
- LOC102156800 (cyclin-I2)
- CDK18 (cyclin dependent kinase 18)
- CCNF (cyclin F)
- CCNJ (cyclin J)
- CCNB2 (cyclin B2)
- CCNP (cyclin P)
- CKS1B (CDC28 protein kinase regulatory subunit 1B)

Genes annotated directly: part of, IBA; IEA (7):
CCND3 CDK1 CDK2 CDK3 CDK5 CDK6 CDKN1A

Further genes annotated to more specific terms (17):
- A0A8I3MVX6
- A0A8I3NMS6
- A0A8I3PB01
- CCNA1 (cyclin A1)
- CCNB1 (cyclin B1)
- CCNE2 (cyclin E2)
- CCNK (cyclin K)
- CCNT1 (cyclin T1)
- CDK19 (cyclin dependent kinase 19)
- CDKN2D (cyclin dependent kinase inhibitor 2D)
- ERCC3 (ERCC excision repair 3, TFIIH core complex helicase subunit)
- GTF2H1 (general transcription factor IIH subunit 1)
- GTF2H3 (general transcription factor IIH subunit 3)
- GTF2H4 (general transcription factor IIH subunit 4)
- GTF2H5 (general transcription factor IIH subunit 5)
- LOC478089 (general transcription factor IIH subunit 2)
- LOC487020 (G2/mitotic-specific cyclin-B1-like)

GO term: cyclin-dependent protein kinase holoenzyme complex
Cyclin-dependent protein kinases (CDKs) are enzyme complexes that contain a kinase catalytic subunit associated with a regulatory cyclin partner.
Identifier: GO:0000307
Synonyms: CDK holoenzyme
Parent terms: is a serine/threonine protein kinase complex
Child terms with annotated genes: cytoplasmic cyclin-dependent protein kinase holoenzyme complex (1); cyclin K-CDK12 complex (2); cyclin K-CDK13 complex (2); nuclear cyclin-dependent protein kinase holoenzyme complex (15); cyclin A2-CDK1 complex (2); cyclin A1-CDK2 complex (2); cyclin A2-CDK2 complex (3); cyclin B1-CDK1 complex (6); cyclin D1-CDK4 complex (2); cyclin D2-CDK4 complex (1); cyclin D3-CDK4 complex (1); cyclin D1-CDK6 complex (1); cyclin D3-CDK6 complex (2); cyclin E1-CDK2 complex (3); cyclin E2-CDK2 complex (2); cyclin L-CDK11 complex (2)
